Relations of Homo sapiens ADM in MSigDB transcription factor motif sets, through Pathway Commons

ADM has its expression controlled by CEBPA; DDIT3; GATA1; HNF4A; HSF1; ITGAL; JUN; LMO2; POU3F2; RFX1; RXRB; ZBTB14.